# MESDC2

Organism: Homo sapiens
Source: miEAA, NPInter mature

microRNAs (10):
- hsa-miR-330-3p
- hsa-miR-3171
- hsa-miR-302c-3p
- hsa-miR-26a-1-3p
- hsa-miR-519c-3p
- hsa-miR-26a-2-3p
- hsa-miR-302b-3p
- hsa-miR-335-3p
- hsa-miR-302d-3p
- hsa-miR-15b-5p
